Gene set: Sterile multifocal osteomyelitis with periostitis and pustulosis ORPHA:210115
Species: Homo sapiens
Database: Enrichr library Orphanet Augmented 2021
Set type: genes associated with a disease
Resource: http://www.orphadata.org/

Genes (101):
- NFAM1 (NFAT activating protein with ITAM motif 1)
- C5AR1 (complement C5a receptor 1)
- HCK (HCK proto-oncogene, Src family tyrosine kinase)
- CCR5 (C-C motif chemokine receptor 5)
- TREM1 (triggering receptor expressed on myeloid cells 1)
- MPEG1 (macrophage expressed 1)
- CSF3R (colony stimulating factor 3 receptor)
- FCER1G (Fc epsilon receptor Ig)
- HK3 (hexokinase 3)
- IL1R2 (interleukin 1 receptor type 2)
- AQP9 (aquaporin 9)
- CLEC4D (C-type lectin domain family 4 member D)
- FPR2 (formyl peptide receptor 2)
- NCF4 (neutrophil cytosolic factor 4)
- MCEMP1 (mast cell expressed membrane protein 1)
- LILRB2 (leukocyte immunoglobulin like receptor B2)
- FGR (FGR proto-oncogene, Src family tyrosine kinase)
- MNDA (myeloid cell nuclear differentiation antigen)
- CD68 (CD68 molecule)
- MS4A14 (membrane spanning 4-domains A14)
- CXCL16 (C-X-C motif chemokine ligand 16)
- SIRPB2 (signal regulatory protein beta 2)
- LILRA3 (leukocyte immunoglobulin like receptor A3)
- CSF2RB (colony stimulating factor 2 receptor subunit beta)
- CLEC4A (C-type lectin domain family 4 member A)
- OR52K3P (olfactory receptor family 52 subfamily K member 3 pseudogene)
- S100A9 (S100 calcium binding protein A9)
- CIMAP1B (ciliary microtubule associated protein 1B)
- CD14 (CD14 molecule)
- TNFSF10 (TNF superfamily member 10)
- TLR2 (toll like receptor 2)
- CTSS (cathepsin S)
- SQOR (sulfide quinone oxidoreductase)
- IL1B (interleukin 1 beta)
- CLEC5A (C-type lectin domain containing 5A)
- TYROBP (transmembrane immune signaling adaptor TYROBP)
- IL6R (interleukin 6 receptor)
- HCAR3 (hydroxycarboxylic acid receptor 3)
- ANKRD22 (ankyrin repeat domain 22)
- NCF1C (neutrophil cytosolic factor 1C (pseudogene))
- CASP1 (caspase 1)
- SIGLEC9 (sialic acid binding Ig like lectin 9)
- IL1RN (interleukin 1 receptor antagonist)
- CASP5 (caspase 5)
- FPR1 (formyl peptide receptor 1)
- IRF5 (interferon regulatory factor 5)
- SLC2A9 (solute carrier family 2 member 9)
- RNASE6 (ribonuclease A family member 6)
- TLR8 (toll like receptor 8)
- IL27 (interleukin 27)
- ITGAM (integrin subunit alpha M)
- S100A12 (S100 calcium binding protein A12)
- CCR1 (C-C motif chemokine receptor 1)
- RIPK3 (receptor interacting serine/threonine kinase 3)
- LRG1 (leucine rich alpha-2-glycoprotein 1)
- SERPINA1 (serpin family A member 1)
- IFI30 (IFI30 lysosomal thiol reductase)
- APOBEC3A (apolipoprotein B mRNA editing enzyme catalytic subunit 3A)
- CLEC7A (C-type lectin domain containing 7A)
- CEACAM3 (CEA cell adhesion molecule 3)
- TYMP (thymidine phosphorylase)
- FCGR1A (Fc gamma receptor Ia)
- ADGRE3 (adhesion G protein-coupled receptor E3)
- NOD2 (nucleotide binding oligomerization domain containing 2)
- CD300C (CD300c molecule)
- JAML (junction adhesion molecule like)
- SLAMF7 (SLAM family member 7)
- CCL4 (C-C motif chemokine ligand 4)
- NCF2 (neutrophil cytosolic factor 2)
- S100A8 (S100 calcium binding protein A8)
- APOBR (apolipoprotein B receptor)
- HCAR2 (hydroxycarboxylic acid receptor 2)
- GNA15 (G protein subunit alpha 15)
- PSD4 (pleckstrin and Sec7 domain containing 4)
- ITGB2 (integrin subunit beta 2)
- ITGAX (integrin subunit alpha X)
- CEACAM4 (CEA cell adhesion molecule 4)
- LILRA1 (leukocyte immunoglobulin like receptor A1)
- CD300LF (CD300 molecule like family member f)
- SIGLEC7 (sialic acid binding Ig like lectin 7)
- LYZ (lysozyme)
- CD86 (CD86 molecule)
- MXD1 (MAX dimerization protein 1)
- CLEC12A (C-type lectin domain family 12 member A)
- DHRS9 (dehydrogenase/reductase 9)
- SIGLEC5 (sialic acid binding Ig like lectin 5)
- PTAFR (platelet activating factor receptor)
- GPR84 (G protein-coupled receptor 84)
- LRRC25 (leucine rich repeat containing 25)
- OAS1 (2'-5'-oligoadenylate synthetase 1)
- NCF1B (neutrophil cytosolic factor 1B (pseudogene))
- IGSF6 (immunoglobulin superfamily member 6)
- CSTA (cystatin A)
- DAPP1 (dual adaptor of phosphotyrosine and 3-phosphoinositides 1)
- CLEC10A (C-type lectin domain containing 10A)
- SPI1 (Spi-1 proto-oncogene)
- LIPN (lipase family member N)
- CD300LB (CD300 molecule like family member b)
- MARCO (macrophage receptor with collagenous structure)
- CASP4 (caspase 4)
- LGALS9 (galectin 9)
